Organism: Homo sapiens
Source: Enrichr library Orphanet Augmented 2021
Set type: genes associated with a disease
Resource: http://www.orphadata.org/

Genes (101):
AADAT, ADAMTS9, ADCY6, ADGRL2, AMOTL2, ANK2, ANTXR1, APBB2, CACNA2D1, CAP2, CDC42BPA, CHST3, COL4A1, COL4A2, COL4A5, CSRNP3, DCLK1, DDAH1, DST, DZIP1, EDIL3, EGFR, EML1, ENAH, EPB41L1,
EPHA7, ETV1, FAM13C, FARP1, FAT1, FAT4, FBXL7, FERMT2, FHOD3, FIGN, GLI2, GNG12, GPR161, GUCY1A2, GULP1, HSPA12A, IFT81, ITSN1, KIAA1549, KIRREL1, LAMB1, LARP6, LIFR, LIMCH1, LRCH2,
LRP4, LRP6, LRRC49, MAGI1, MAP1B, MARK1, MEIS2, MID1, MMP16, MPDZ, MYH10, NAV2, NCKAP1, NFIB, NLGN1, NR2F1, NR2F2, NUAK1, PARD3B, PARVA, PCDH7, PCLO, PDE10A, PLS3, PPP1R9A,
PRKAA2, PRTG, PTK2, PTPN21, PTPRG, PYGO1, RAI14, RASSF8, RBFOX2, RNF150, ROBO1, SCARA3, SCHIP1, SEMA6D, SH3D19, SORBS2, STOX2, TANC1, TEAD1, TENM3, TJP1, TMEM47, TUSC3, YAP1, ZFHX4,
ZNF462

Gene set: Childhood-onset benign chorea with striatal involvement ORPHA:494541
